NR2F6 (nuclear receptor subfamily 2 group F member 6)
Homo sapiens, ChEA3 tissue library, prostate

Content: genes co-expressed with the factor in samples of this tissue

Co-expressed genes (300):
SAPCD2, CENPB, FARSA, TRIR, MRPL38, MRPS34, TRIM28, RPUSD1, ADRM1, U2AF2, FLYWCH2, CLUH, UBL4A, GPS1, GAS2L1, TMEM250, MRPL41, PTGES2, ZMYND19, ZNF628, SIRT6, PKP3, CLPP, H2AX, BRME1,
FBXW9, ENDOG, TSSK6, DDX49, ESRRA, MIF, GMEB2, HNRNPL, SNAPC2, ALYREF, ANTKMT, SDHAF1, THEM6, ABHD8, PRR7, MRPL4, PSMD3, PAGR1, ISOC2, SACK1H, STK11, UBE2S, PDF, CSNK1G2, CYC1,
MRPL12, SSNA1, CHTF18, YDJC, MAP2K2, SLC39A3, NDUFB10, ARMC6, ZNF668, EIF4H, AKT1S1, ZNF787, CHCHD10, LAGE3, FASTK, RPS15, THOP1, STRA13, NUBP2, PTBP1, NHERF1, MRPS26, RPL8, TTLL12, MTA2,
DOLPP1, CHERP, RNF126, IMPDH1, NDUFB7, SGTA, TSR3, SAC3D1, UBE2M, ADAT3, ZNF524, NDOR1, TMEM238, ZNF837, TIMM44, KATNB1, LMAN2, SLC2A4RG, ECSIT, SELENOO, SMARCD2, ZNF598, CCDC124, HSPBP1, SH3GL1,
OXLD1, RPL18A, TAF6L, PTPA, SLC25A1, ZNF768, BABAM1, MEPCE, SCAND1, LSM14B, ATP13A1, COASY, IMP3, SLC25A10, TELO2, PPAN, JAG2, PRELID1, COPE, TEDC2, SF3A2, NUP62, UBAC1, POLRMT, YIF1A,
SLC10A3, RAB1B, YIF1B, SLX9, MRPS2, FPGS, NELFCD, SENP3, POP7, DCTPP1, THAP11, NACC1, SNRPB, REXO4, TMEM161A, ZNF511, REPIN1, EEFSEC, TGFBR3L, KHSRP, COQ9, METTL26, TUBB4B, RPS5, DDA1,
FBXW5, PDXP, NT5C3B, EIF3G, TRAP1, DDX41, NAA10, HAUS7, P3H4, POLD1, DDX39A, FKBP8, MAZ, ZNF282, PUF60, SCAF1, DDX28, ZNHIT2, PRMT5, SLC25A11, TUBG1, RCC1L, MCRS1, FAM174C, ECI1,
RBM10, COMTD1, NCLN, COLGALT1, SAMD1, TMEM203, STUB1, NDUFA8, RNASEH2A, TRABD, EPOP, ZBTB45, PAK4, MCM7, DYNC2I2, NDUFAF8, F12, WDR5, PSMC4, SSBP4, MRPL28, ABHD16B, POLD2, GNB2, WIZ,
SMARCB1, NELFB, CD320, PCYT2, LSM4, LRRC45, PDAP1, PPFIA3, CEP131, SLC52A2, RPL35, INTS5, RP11-80H5.5, MRPS12, BORCS6, ZNF777, CSTF2, ACTR5, RPS19BP1, SLC25A5, SND1, CHAF1A, TBL3, GMIP, EIF3B,
XAB2, RBM42, MPG, MLF2, NT5DC2, CDC37, GAMT, RRS1, MCM2, KLF16, MCRIP2, ICAM3, GSS, DOHH, TSSC4, CDR2L, POR, ENTR1, AHSA1, RANGAP1, ATG4D, PYCR1, CCAR2, DNAAF5, MKS1,
THAP4, EMC6, MYBBP1A, R3HCC1, ELAVL1, RMDN3, TMUB1, MESP2, UNC45A, CCDC22, SLC33A2, PES1, TOMM40, NHP2, REEP4, ZNF653, UPF1, RAB5C, MTFP1, EXOSC4, CBX2, CCDC106, LSR, HSD17B10, SACK1D,
TOR2A, COX8A, TIGD5, MACROD1, DNASE1L1, NME2, CTU2, RNH1, AHCY, WRAP53, SLC27A4, MYDGF, ST6GALNAC4, NMRAL1, PAXX, HMBS, BCL2L12, USP5, DNMT3B, RAB35, HNRNPM, ABCF3, PPP1R14B, RFXANK, NDUFB11
